Relations of Homo sapiens CRYL1 in MSigDB transcription factor motif sets, through Pathway Commons

CRYL1 has its expression controlled by FOXN1; PCBP1.